Organism: Homo sapiens
Source: miEAA, NPInter precursor

microRNAs (1):
hsa-mir-194-2

microRNA set: ZNRD1-AS1
